Organism: Homo sapiens
Source: miEAA, miRPathDB GO Biological process mature

microRNAs (6):
hsa-miR-138-5p, hsa-miR-200a-3p, hsa-miR-200b-3p, hsa-miR-34a-5p, hsa-miR-615-3p, hsa-miR-652-3p

microRNA set: histone H3-K27 methylation
